# heterophilic cell-cell adhesion

Organism: Mus musculus
Source: Gene Ontology annotations
Aspect: biological process
Evidence codes: IBA biological aspect of ancestor; IDA direct assay; IEA electronic annotation; IGI genetic interaction; IMP mutant phenotype; ISA sequence alignment; ISO sequence orthology; ISS sequence or structural similarity; NAS non-traceable author statement

The attachment of an adhesion molecule in one cell to a nonidentical adhesion molecule in an adjacent cell.

Genes annotated directly (38):
- Alcam (activated leukocyte cell adhesion molecule): involved in, ISS; IEA; ISO
- Amigo1 (adhesion molecule with Ig like domain 1): involved in, IBA; ISO; IEA; ISS PMID:12629050
- Amigo2 (adhesion molecule with Ig like domain 2): involved in, IBA; ISO; ISS PMID:12629050
- Amigo3 (adhesion molecule with Ig like domain 3): involved in, IBA; ISO; IEA; ISS PMID:12629050
- Cadm1 (cell adhesion molecule 1): involved in, IDA PMID:12826663; IMP PMID:24687959
- Cadm3 (cell adhesion molecule 3): involved in, IDA PMID:12826663
- Cbln1 (cerebellin 1 precursor protein): involved in, IGI with Grid2 PMID:20537373
- Cd164 (CD164 antigen): acts upstream of or within, ISO PMID:10491205
- Cd24a (CD24a antigen): acts upstream of or within, IDA PMID:8145052; IDA PMID:8562500
- Cd6 (CD6 antigen): involved in, ISS; IBA; IEA; ISO
- Cdh2 (cadherin 2): acts upstream of or within, IDA PMID:8270638 | involved in, IEA
- Cdh4 (cadherin 4): acts upstream of or within, IDA PMID:8270638 | involved in, IEA
- Ceacam5 (CEA cell adhesion molecule 5): involved in, ISS
- Colec10 (collectin sub-family member 10): involved in, NAS PMID:12450124
- Crtam (cytotoxic and regulatory T cell molecule): involved in, IMP PMID:19752223; IMP PMID:24687959
- Cxadr (coxsackie virus and adenovirus receptor): involved in, ISS; ISO
- Dchs1 (dachsous cadherin related 1): involved in, IDA PMID:19506035
- Fat4 (FAT atypical cadherin 4): involved in, IDA PMID:19506035; IEA
- Grid2 (glutamate receptor, ionotropic, delta 2): involved in, IGI with Cbln1 PMID:20537373
- Il1rapl1 (interleukin 1 receptor accessory protein-like 1): involved in, IDA PMID:21940441
- Itga4 (integrin alpha 4): acts upstream of or within, IMP PMID:8145052
- Itga5 (integrin alpha 5 (fibronectin receptor alpha)): acts upstream of or within, IMP PMID:8557754
- Itgal (integrin alpha L): involved in, IEA; ISO
- Jaml (junction adhesion molecule like): involved in, ISS; IBA; ISO
- L1cam (L1 cell adhesion molecule): acts upstream of or within, IMP PMID:8557754
- Lgals1 (lectin, galactose binding, soluble 1): involved in, NAS PMID:3020551
- Lgals9 (lectin, galactose binding, soluble 9): acts upstream of or within, ISA PMID:7890611
- Mcam (melanoma cell adhesion molecule): acts upstream of or within, ISO PMID:11255016
- Nectin1 (nectin cell adhesion molecule 1): involved in, IDA PMID:12826663; IMP PMID:15328010; IDA PMID:21798896; IBA; 2 more
- Nectin3 (nectin cell adhesion molecule 3): involved in, IMP PMID:15328010; IDA PMID:21798896; IBA
- Nlgn1 (neuroligin 1): involved in, IDA PMID:12796785
- Nrxn1 (neurexin I): involved in, IDA PMID:12796785; IGI with Grid2, Cbln1 PMID:20537373
- Ptprd (protein tyrosine phosphatase receptor type D): involved in, IDA PMID:21940441
- Scarf2 (scavenger receptor class F, member 2): acts upstream of or within, IDA PMID:12154095 | involved in, IBA
- Sele (selectin, endothelial cell): involved in, IBA; IEA; ISO
- Selp (selectin, platelet): acts upstream of or within, IMP PMID:8557754; IMP PMID:8562500 | involved in, IBA
- Umod (uromodulin): involved in, IEA; ISO
- Vcam1 (vascular cell adhesion molecule 1): acts upstream of or within, IMP PMID:8145052 | involved in, ISO

Genes annotated directly: involved in, IBA (14):
- Ccdc141 (coiled-coil domain containing 141)
- Ceacam18 (CEA cell adhesion molecule 18)
- Crb1 (crumbs family member 1, photoreceptor morphogenesis associated)
- Crb2 (crumbs family member 2)
- Hmcn1 (hemicentin 1)
- Iglon5 (IgLON family member 5)
- Igsf23 (immunoglobulin superfamily, member 23)
- Lsamp (limbic system-associated membrane protein)
- Nectin4 (nectin cell adhesion molecule 4)
- Negr1 (neuronal growth regulator 1)
- Ntm (neurotrimin)
- Opcml (opioid binding protein/cell adhesion molecule-like)
- Scarf1 (scavenger receptor class F, member 1)
- Sell (selectin, lymphocyte)

Identifier: GO:0007157
Parent terms: is a cell-cell adhesion
